# oligodendrocyte differentiation

Organism: Danio rerio
Source: ZFIN single-gene phenotypes, by affected structure or process
Aspect: biological process

The process in which a relatively unspecialized cell acquires the specialized features of an oligodendrocyte. An oligodendrocyte is a type of glial cell involved in myelinating the axons of neurons in the central nervous system.

Genes whose perturbation gives this phenotype (15):
- enpp2 (ectonucleotide pyrophosphatase/phosphodiesterase 2): (disrupted) AB + MO3-enpp2 ZDB-PUB-120724-31
- sox10 (SRY-box transcription factor 10): (arrested) sox10<m618/m618> ZDB-PUB-061031-12
- tuba8l3 (tubulin, alpha 8 like 3): (process quality) tuba8l3<j115e1/j115e1>; ba4Tg ZDB-PUB-100811-9; (process quality) tuba8l3<j115e1/j115e1> ZDB-PUB-100811-9
- olig2 (oligodendrocyte lineage transcription factor 2): (disrupted) vu12Tg + MO4-olig2 ZDB-PUB-090302-28
- leo1 (LEO1 component of Paf1/RNA polymerase II complex): (disrupted) leo1<knu6/knu6> ZDB-PUB-120702-4; (disrupted) leo1<knu6/knu6>; vu17Tg; vu19Tg ZDB-PUB-120702-4; (disrupted) leo1<knu6/knu6>; vu12Tg ZDB-PUB-120702-4
- nkx2.2a (NK2 homeobox 2a): (decreased frequency) AB + MO4-nkx2.2a ZDB-PUB-110110-1
- fgf16 (fibroblast growth factor 16): (disrupted) WT + MO1-fgf16 ZDB-PUB-141031-2
- pes1 (pescadillo ribosomal biogenesis factor 1): (disrupted) pes<vu166/vu166> (AB) ZDB-PUB-120306-13
- lpin1a (lipin 1a): (disrupted) ck1Tg + MO2-lpin1a ZDB-PUB-210120-2
- hmgcs1 (3-hydroxy-3-methylglutaryl-CoA synthase 1 (soluble)): (process quality) hmgcs1<vu57/vu57> (AB) ZDB-PUB-140513-462
- gli2b (GLI family zinc finger 2b): (disrupted) WT + MO1-gli2b ZDB-PUB-071210-37
- gpr17 (G protein-coupled receptor 17): (duration) gpr17<bn1/bn1>; ue1Tg ZDB-PUB-220922-3
- smo (smoothened, frizzled class receptor): (disrupted) smo<b641/b641> ZDB-PUB-071210-37
- cdc73 (cell division cycle 73, Paf1/RNA polymerase II complex component, homolog (S. cerevisiae)): (disrupted) AB + MO3-cdc73 ZDB-PUB-120702-4
- notch3 (notch receptor 3): (process quality) notch3<st51/st51> ZDB-PUB-130708-28; (process quality) notch3<zm197263Tg/zm197263Tg> ZDB-PUB-130708-28

Further genes annotated to more specific terms (11):
- abhd12 (abhydrolase domain containing 12, lysophospholipase)
- adgrg1 (adhesion G protein-coupled receptor G1)
- disc1 (DISC1 scaffold protein)
- etfa (electron transfer flavoprotein subunit alpha)
- fzd8a (frizzled class receptor 8a)
- nrg1 (neuregulin 1)
- pard3ab (par-3 family cell polarity regulator alpha, b)
- pgap3 (post-GPI attachment to proteins phospholipase 3)
- rest (RE1-silencing transcription factor)
- sulf1 (sulfatase 1)
- vps11 (VPS11 core subunit of CORVET and HOPS complexes)

Identifier: GO:0048709
Parent terms: is a glial cell differentiation; part of central nervous system development
Child terms with annotated genes: oligodendrocyte development (13); spinal cord oligodendrocyte cell differentiation (4); oligodendrocyte cell fate commitment (4)
